Disease: autosomal dominant primary microcephaly 26
Species: Homo sapiens
Database: Alliance of Genome Resources disease annotations
Description: A primary microcephaly that is characterized by progressive microcephaly beginning at birth and associated with global developmental delay with variably impaired intellectual development and that has material basis in heterozygous mutation in the LMNB1 gene on chromosome 5q23.
Identifier: DOID:0051037
Synonyms: LMNB1-RELATED PRIMARY MICROCEPHALY; MCPH26; MICROCEPHALY 26, PRIMARY, AUTOSOMAL DOMINANT; primary autosomal dominant microcephaly 26
Parent terms: is a autosomal dominant primary microcephaly
Evidence codes: IAGP association of genotype and phenotype

Associated genes (1):
- LMNB1 (lamin B1): implicated, IAGP
